HuBMAP ASCT+B Annotations
Organism: Homo sapiens
Source: Harmonizome
Anatomical structure and cell type biomarker annotations from the HuBMAP ASCT+B tables

## Fallopian tube_CT1_plasma cell
Genes: JCHAIN

## Urinary bladder_CT2_intermediate cell of bladder urothelium
Genes: AKR1C1, KRT13, TP63

## Placenta_CT1_endometrial microvascular endothelial cell
Genes: MCAM, VWF

## Large intestine_CT1_venous endothelium
Genes: CD34, CD36, PECAM1

## Brain_CT2_Inh L1-5 VIP CD27-AS1
Genes: ANKFN1, IQGAP2

## Urinary bladder_CT2_pericyte cell of bladder
Genes: ACTA2, AVPR1A, CD36

## Brain_CT2_Endo L2-5 NOSTRIN SRGN
Genes: CLDN5

## Small intestine_CT1_goblet
Genes: CLCA4, ITLN1, MUC2, SLC26A2

## Brain_CT2_Splat 376
Genes: ZFHX3

## Brain_CT2_Inh L5-6 SST PIK3CD
Genes: KLHL14

## Placenta_CT1_uterine NK cell
Genes: NCAM1

## Brain_CT2_Misc 132
Genes: CD53, ETS1, RORB

## Brain_CT2_DLIT 142
Genes: THEMIS

## Brain_CT2_Exc L2-3 LINC00507 DSG3
Genes: BDNF, BMPR1B

## Kidney_CT1_Glomerular Capillary Endothelial Cell
Genes: AQP1, EHD3, EMCN, FLT1, HECW2, PLAT

## Brain_CT2_Splat 387
Genes: EBF2, PAX5

## Lymph node_CT1_Smooth Muscle Cell
Genes: ACTA2

## Ureter_CT2_pericyte cell of ureter
Genes: ACTA2, AVPR1A, CD36

## Brain_CT2_Inh L1-5 VIP LINC01013
Genes: DACH2, SRGAP1, THSD7B

## Brain_CT2_Splat 365
Genes: CALM1, CNTN1, GNAS, HTR2C, MEIS2, ZFHX3

## Brain_CT2_Inh L1 LAMP5 NMBR
Genes: PCDH18, RELN

## Small intestine_CT1_goblet cell
Genes: CLCA4, ITLN1, MUC2, SLC26A2

## Brain_CT2_EMSN 227
Genes: FHIP1A, NPFFR2, ONECUT2

## Brain_CT2_Inh L1 PAX6 CHRFAM7A
Genes: CHRNA7, CNR1

## Brain_CT2_MSN 215
Genes: DRD1

## Brain_CT2_MSN 206
Genes: EBF1, GLI3

## Brain_CT2_CGE 292
Genes: CRH, NPR3, PPP1R1C

## Brain_CT2_Splat 374
Genes: LMX1A, TFAP2B

## Small intestine_CT1_myofibroblast
Genes: ACTG2, CNN1, DES, TP53I3

## Lymph node_CT1_Monocytoid B Cell
Genes: AICDA, CD19, CD27

